# KYSE-450

Organism: Homo sapiens
Source: Harmonizome dataset Sanger Dependency Map Cancer Cell Line Proteomics
Set type: cell line
Association: gene-cell line associations by differential expression of genes across cell lines
Measurement: protein expression by mass spectrometry

cell line derived from Esophageal Squamous Cell Carcinoma Tumour (Cell Model Passports, SIDM01027)

Higher abundance (99):
- MRPS6 (mitochondrial ribosomal protein S6)
- SMG8 (SMG8 nonsense mediated mRNA decay factor)
- UTP18 (UTP18 small subunit processome component)
- DDX51 (DEAD-box helicase 51)
- KRT17 (keratin 17)
- CMSS1 (cms1 ribosomal small subunit homolog)
- C11orf98 (chromosome 11 open reading frame 98)
- NUP188 (nucleoporin 188)
- SLC3A2 (solute carrier family 3 member 2)
- RPS19P3 (ribosomal protein S19 pseudogene 3)
- DDX54 (DEAD-box helicase 54)
- PES1 (pescadillo ribosomal biogenesis factor 1)
- KRT13 (keratin 13)
- RBPMS (RNA binding protein, mRNA processing factor)
- LSG1 (large 60S subunit nuclear export GTPase 1)
- RSL1D1 (ribosomal L1 domain containing 1)
- RBM22 (RNA binding motif protein 22)
- MRRF (mitochondrial ribosome recycling factor)
- SLC19A1 (solute carrier family 19 member 1)
- KRR1 (KRR1 small subunit processome component)
- CCDC86 (coiled-coil domain containing 86)
- HYCC1 (hyccin PI4KA lipid kinase complex subunit 1)
- HIGD2A (HIG1 hypoxia inducible domain family member 2A)
- WNT9A (Wnt family member 9A)
- AATF (apoptosis antagonizing transcription factor)
- NUP98 (nucleoporin 98 and 96 precursor)
- CCDC59 (coiled-coil domain containing 59)
- GTPBP4 (GTP binding protein 4)
- RRS1 (regulator of ribosome synthesis 1)
- RRP36 (ribosomal RNA processing 36)
- MRPL47 (mitochondrial ribosomal protein L47)
- PDF (peptide deformylase, mitochondrial)
- VPS37C (VPS37C subunit of ESCRT-I)
- GLE1 (GLE1 RNA export mediator)
- IMP4 (IMP U3 small nucleolar ribonucleoprotein 4)
- NUP107 (nucleoporin 107)
- KRT5 (keratin 5)
- REXO4 (RNA exonuclease 4)
- TCOF1 (treacle ribosome biogenesis factor 1)
- MRPS28 (mitochondrial ribosomal protein S28)
- MIR513A1 (microRNA 513a-1)
- MPHOSPH10 (M-phase phosphoprotein 10)
- MRTO4 (MRT4 homolog, ribosome maturation factor)
- ZC3H18 (zinc finger CCCH-type containing 18)
- WDR46 (WD repeat domain 46)
- POP7 (POP7 ribonuclease P/MRP subunit)
- MRPS34 (mitochondrial ribosomal protein S34)
- PACSIN1 (protein kinase C and casein kinase substrate in neurons 1)
- ALAS1 (5'-aminolevulinate synthase 1)
- NOL7 (nucleolar protein 7)
- DDX56 (DEAD-box helicase 56)
- ACSS3 (acyl-CoA synthetase short chain family member 3)
- NIP7 (nucleolar pre-rRNA processing protein NIP7)
- SNORA49 (small nucleolar RNA, H/ACA box 49)
- NHLRC2 (NHL repeat containing 2)
- TTC27 (tetratricopeptide repeat domain 27)
- MLF2 (myeloid leukemia factor 2)
- UTP3 (UTP3 small subunit processome component)
- RFC1 (replication factor C subunit 1)
- ZNF462 (zinc finger protein 462)
- KRT15 (keratin 15)
- GNL3 (G protein nucleolar 3)
- SART1 (spliceosome associated factor 1, recruiter of U4/U6.U5 tri-snRNP)
- RWDD1 (RWD domain containing 1)
- RRP12 (ribosomal RNA processing 12 homolog)
- NIFK (nucleolar protein interacting with the FHA domain of MKI67)
- MYBBP1A (MYB binding protein 1a)
- PNO1 (partner of NOB1 homolog)
- NAT10 (N-acetyltransferase 10)
- MRPS27 (mitochondrial ribosomal protein S27)
- YARS2 (tyrosyl-tRNA synthetase 2)
- GFM1 (G elongation factor mitochondrial 1)
- RPL7L1 (ribosomal protein L7 like 1)
- PELP1 (proline, glutamate and leucine rich protein 1)
- RBM28 (RNA binding motif protein 28)
- BMS1 (BMS1 ribosome biogenesis factor)
- MRPS23 (mitochondrial ribosomal protein S23)
- TOP3A (DNA topoisomerase III alpha)
- MRPL46 (mitochondrial ribosomal protein L46)
- RPF2 (ribosome production factor 2 homolog)
- URB2 (URB2 ribosome biogenesis homolog)
- IMP3 (IMP U3 small nucleolar ribonucleoprotein 3)
- IDI1 (isopentenyl-diphosphate delta isomerase 1)
- ASL (argininosuccinate lyase)
- RRP9 (ribosomal RNA processing 9, U3 small nucleolar RNA binding protein)
- MRM1 (mitochondrial rRNA methyltransferase 1)
- SURF6 (surfeit 6)
- IPO9 (importin 9)
- NACC1 (nucleus accumbens associated 1)
- GPATCH4 (G-patch domain containing 4 (gene/pseudogene))
- NOP16 (NOP16 nucleolar protein)
- NT5DC1 (5'-nucleotidase domain containing 1)
- DNTTIP2 (deoxynucleotidyltransferase terminal interacting protein 2)
- C20orf204 (chromosome 20 open reading frame 204)
- AURKB (aurora kinase B)
- MRPL23 (mitochondrial ribosomal protein L23)
- LRPPRC (leucine rich pentatricopeptide repeat containing)
- SPTA1 (spectrin alpha, erythrocytic 1)
- MRPS17 (mitochondrial ribosomal protein S17)

Lower abundance (99):
AP1B1, ACAA2, GEMIN8, DYNLRB1, TOE1, RCOR1, MSK32, MAP2K2, ATP6V1F, PPP2CA, BRD4, HIP1, TMEM238, TRIM4, GGT7, FKBP1A, ZBTB48, CHD3, IAH1, TONSL, IQCB1, RSRC1, RBPJ, STIM2, CUL4A,
EPHB2, CENPQ, CRCP, LLGL2, FAS, IL6ST, ATP2B4, AMPD2, CTBP1, CIC, DOCK8, TAP1, UFSP2, TTC5, PSMB10, DCAF16, VPS28, TTI1, SAP30, CLIP2, TEX14, DYNLT1, LINC00428, ANXA6, TRAF2,
TUBGCP2, PAPOLA, AMBP, AP3S1, NEK9, EEF2K, ENPEP, MTFR1L, NIF3L1, ATXN3, MYH14, VPS51, C5orf15, BTN3A3, CALR, IGSF8, KIF1C, ACTR1A, MIR3179-1, PSME2, PLEKHA7, ZNF787, SPC24, B2M, LAMTOR3,
POLA2, ERAP1, PSME1, ANTXR2, LIG1, THYN1, FTH1, ATP1B1, CCDC71L, CIROZ, SDR39U1, HADH, AKAP12, PLEKHF2, RBX1, PRSS8, PROCR, RANBP9, ASAH1, SKA3, ZW10, ABAT, TRMT5, MSL1

Link: https://cellmodelpassports.sanger.ac.uk/passports/SIDM01027
